microRNA set: type I interferon receptor binding (GO:0005132)
Species: Mus musculus
Database: miEAA, GO Annotations indirect mature

microRNAs (1):
mmu-miR-466l-3p
